microRNA set: Highly expressed in Pericyte brain
Species: Rattus norvegicus
Database: miEAA, Cellular miRNAome Highly expressed mature

microRNAs (9):
- rno-miR-100-5p
- rno-let-7c-5p
- rno-miR-143-3p
- rno-miR-127-3p
- rno-let-7f-5p
- rno-miR-21-5p
- rno-miR-92a-3p
- rno-miR-22-3p
- rno-miR-30a-5p
